NCIH28 PLEURA
Homo sapiens, Enrichr library Cancer Cell Line Encyclopedia

Set type: genes highly expressed in a cancer cell line relative to other lines
Resource: https://portals.broadinstitute.org/ccle/home

Genes (97):
- ABCC2 (ATP binding cassette subfamily C member 2)
- ACMSD (aminocarboxymuconate semialdehyde decarboxylase)
- ADAMTS9-AS1 (ADAMTS9 antisense RNA 1)
- ADAMTS9-AS2 (ADAMTS9 antisense RNA 2)
- ADORA1 (adenosine A1 receptor)
- AGPAT4 (1-acylglycerol-3-phosphate O-acyltransferase 4)
- AGPAT4-IT1 (AGPAT4 intronic transcript 1)
- ATRNL1 (attractin like 1)
- BRINP1 (BMP/retinoic acid inducible neural specific 1)
- CACNB4 (calcium voltage-gated channel auxiliary subunit beta 4)
- CLRN1-AS1 (CLRN1 antisense RNA 1)
- CNTN6 (contactin 6)
- COL27A1 (collagen type XXVII alpha 1 chain)
- COXFA4L2 (cytochrome c oxidase hypoxia associated subunit FA4L2)
- CYP27A1 (cytochrome P450 family 27 subfamily A member 1)
- DCAF12L1 (DDB1 and CUL4 associated factor 12 like 1)
- DCDC2 (doublecortin domain containing 2)
- DGCR5 (DiGeorge syndrome critical region gene 5)
- DIRAS2 (DIRAS family GTPase 2)
- DNAH5 (dynein axonemal heavy chain 5)
- EFCAB13 (EF-hand calcium binding domain 13)
- EFHB (EF-hand domain family member B)
- ENTREP2 (endosomal transmembrane epsin interactor 2)
- FAM228A (family with sequence similarity 228 member A)
- FUT9 (fucosyltransferase 9)
- GAL3ST1 (galactose-3-O-sulfotransferase 1)
- GLYAT (glycine-N-acyltransferase)
- HMOX1 (heme oxygenase 1)
- HNF1B (HNF1 homeobox B)
- HOGA1 (4-hydroxy-2-oxoglutarate aldolase 1)
- ISM1 (isthmin 1)
- ITGB3 (integrin subunit beta 3)
- KAAG1 (kidney associated DCDC2 antisense RNA 1)
- KCNJ13 (potassium inwardly rectifying channel subfamily J member 13)
- KCNJ15 (potassium inwardly rectifying channel subfamily J member 15)
- KCNJ16 (potassium inwardly rectifying channel subfamily J member 16)
- KCP (kielin cysteine rich BMP regulator)
- KIF12 (kinesin family member 12)
- KRT25 (keratin 25)
- LINC00612 (long independently transcribed non-coding RNA 612)
- LOC100130815
- LOC100287015
- LOC100287576
- LOC100505536
- LOC100506120
- LOC100506813
- LOC100506817
- LOC100507520
- LOC100652994
- LOC146513
- LOC285740
- LOC285819 (uncharacterized LOC285819)
- LOC339535
- LOC388630
- LOC389332
- LOC401317
- LRP2 (LDL receptor related protein 2)
- MACROD2 (mono-ADP ribosylhydrolase 2)
- MITF (melanocyte inducing transcription factor)
- NCS1 (neuronal calcium sensor 1)
- NR1H4 (nuclear receptor subfamily 1 group H member 4)
- NRCAM (neuronal cell adhesion molecule)
- NXNL2 (nucleoredoxin like 2)
- OR12D3 (olfactory receptor family 12 subfamily D member 3)
- OR8D1 (olfactory receptor family 8 subfamily D member 1)
- ORC4 (origin recognition complex subunit 4)
- PAX2 (paired box 2)
- PAX8 (paired box 8)
- PCDHGC4 (protocadherin gamma subfamily C, 4)
- PPARGC1A (PPARG coactivator 1 alpha)
- RAPGEF3 (Rap guanine nucleotide exchange factor 3)
- RARRES2 (retinoic acid receptor responder 2)
- RELN (reelin)
- RSPO3 (R-spondin 3)
- SALL1 (spalt like transcription factor 1)
- SAMD11 (sterile alpha motif domain containing 11)
- SLC17A1 (solute carrier family 17 member 1)
- SLC17A3 (solute carrier family 17 member 3)
- SLC3A1 (solute carrier family 3 member 1)
- SLC48A1 (solute carrier family 48 member 1)
- SLC6A6 (solute carrier family 6 member 6)
- SOFU1 (sperm-oocyte fusion factor 1)
- SPMIP10 (sperm microtubule inner protein 10)
- SST (somatostatin)
- SULT1C2 (sulfotransferase family 1C member 2)
- TAAR9 (trace amine associated receptor 9)
- TATDN2 (TatD DNase domain containing 2)
- TBL1Y (transducin beta like 1 Y-linked)
- TBXAS1 (thromboxane A synthase 1)
- TIMD4 (T cell immunoglobulin and mucin domain containing 4)
- TINAG (tubulointerstitial nephritis antigen)
- TREX2 (three prime repair exonuclease 2)
- TTTY14 (testis expressed transcript, Y-linked 14)
- UGT1A6 (UDP glucuronosyltransferase family 1 member A6)
- UGT1A8 (UDP glucuronosyltransferase family 1 member A8)
- ZBTB41 (zinc finger and BTB domain containing 41)
- ZNF469 (zinc finger protein 469)
